Organism: Homo sapiens
Source: KEA3, mentha library
Content: binding partners from mentha

Interacting proteins (33):
QSER1, DYNLT1, AP2M1, RALBP1, DRC5, SEC24B, GAK, AP2B1, NUP88, AP2S1, EYA4, WNK1, CDH1, RUNDC3A, UBE2D2, PLEC, CLTB, DVL3, ANLN, GABARAPL2, REPS1, NTRK1, PLEKHA7, LUZP1, URGCP,
ATP13A2, HSPA5, APP, GTSE1, PPIP5K2, CCDC88A, CLTC, AP2A1

Kinase: AAK1 (AP2 associated kinase 1)
